Lymphoma large-cell immunoblastic
Homo sapiens, Enrichr library Rare Diseases AutoRIF ARCHS4 Predictions

Set type: genes associated with a disease
Resource: https://amp.pharm.mssm.edu/geneshot/

Genes (200):
ADAM8, ADAR, ADCY7, ADGRE5, ADORA2A, ADPRH, AKNA, ANXA11, AP5B1, APBB1IP, ARAP1, ARHGAP27, ARHGAP30, ARHGAP4, ARHGAP45, ARHGEF1, ARHGEF18, ARHGEF2, ARID5A, ARRB2, ATP2A3, BCL3, CAPZB, CARD11, CARMIL2,
CCDC88B, CD4, CD40, CD48, CD53, CDC42SE1, CMTR1, CORO1A, CRTC2, CSF2RB, CSK, CTDSP1, CYBA, CYTH1, CYTH4, DENND1C, DENND4B, DHX58, DNM2, DOCK2, DOK3, EFHD2, EHBP1L1, EHD1, ELF4,
ELL, EML3, ETS1, FBRS, FMNL1, FNBP1, FURIN, GAK, GBP2, GMIP, GNAI2, GPSM3, GRAMD1A, GRK2, GRK6, GRN, HCK, HCLS1, HELZ2, HLA-A, HLA-B, HLA-C, HLA-DRB1, HLA-E, IKZF1,
IL10RA, IL4R, IRF1, IRF5, IRF7, IRF9, ISG20, ISY1-RAB43, ITGAX, JAK3, KHNYN, KLF13, LAPTM5, LCP1, LCP2, LGALS9, LILRB1, LILRB2, LILRB3, LITAF, LRCH4, LRP10, LSP1, LYN, MAN2B1,
MAPKAPK2, MBD2, MGAT1, MOB3A, MSN, MX2, MYD88, MYO1G, MYO9B, N4BP1, NADK, NBEAL2, NCF1, NCF1B, NCF1C, NCF2, NCKAP1L, NFKB1, NFKB2, NFKBIE, NINJ1, NLRC5, NOD2, OAS2, OGFR,
OSCAR, PACS1, PARP10, PARP12, PIK3AP1, PIK3CD, PIK3R5, PILRA, PIM3, PLEKHO1, PLEKHO2, PPM1M, PPP1R18, PPP6R1, PRKCD, PTK2B, PTPN1, PTPN6, RAB35, RAC2, RAPGEF1, RASAL3, RASSF5, RELB, RFTN1,
RHOG, RIN3, RNF19B, RPS6KA1, RUNX3, SASH3, SBNO2, SECTM1, SEPTIN9, SH3BP1, SHKBP1, SIPA1, SLAMF1, SLC15A3, SMAP2, SOCS1, SPI1, SQOR, STAT5A, STAT6, STK40, STX11, STXBP2, SUN2, TAP1,
TCIRG1, TEP1, TFEB, TGFB1, THEMIS2, TICAM1, TLN1, TMC6, TMEM127, TNFRSF14, TNFRSF1B, TNIP1, TRAF1, TRAPPC10, TRIM25, TYK2, TYMP, UBALD2, UNC93B1, VASP, WAS, WDR1, WIPF1, XXBAC-BPG246D15.9, ZC3H12A
